Organism: Homo sapiens
Source: Harmonizome dataset MotifMap Predicted Transcription Factor Targets (part 3 of 4)
Set type: transcription factor
Association: target gene-transcription factor associations predicted using known transcription factor binding site motifs
Measurement: association by computational motif search

Genes, continued:
PTGFRN, ISM2, AGFG2, INTS3, SLC17A5, PHETA2, ORC5, FRMPD2, MIR3926-1, IL12RB1, PAK6, MIR585, PNPLA1, ELP4, ARRDC1, PCK1, AGAP11, MIR497HG, SLC4A3, GPNMB, SNX27, DIDO1, LARGE1, NDE1, CD52,
DKFZP586I1420, BICDL1, RABGGTA, LINC00920, SLC9A3-OT1, RUBCN, DIXDC1, C4BPA, ETS1, DNAJC24, PSMB11, FAM53A, KCNA2, ADGRB3, LOC100505978, MED13L, SLC35F2, AKNAD1, LAD1, MIR4533, CEP76, CLK4, L1CAM, CIMIP2A, DIS3L2,
CHRM3, EVI5L, CLCNKA, SDC3, GRIK2, C8orf33, ARAP3, IMPDH1, LOC283922, METTL18, ATG4B, COQ8B, SESN2, CAB39, PYCR2, DIS3L, LOC440700, CNOT10, ELL2, RTN4R, LIME1, ASXL3, CTTN, MGAM, LINC00548,
MMP24, ALDH1A3, PBLD, COL9A2, LINC02716, DHRS7C, ARGLU1-DT, ECSCR, EGFL6, HERC1, LOC100240734, SEC14L2, MGC20647, DDX20, DNTTIP2, MIR3201, GBF1, DOCK10, FSCN2, MIX23, FGFR1, RSPRY1, FCHO1, GYS2, ISM1,
RMDN2, JMJD6, CDC34, CALM1, LRRC72, GNAT1, IL23A, TASOR, PLXNA1, ATP13A1, RABIF, PROM2, BICDL2, RGR, RPL19, NR1D2, PAM, CCDC18, FBXO15, EBLN1, NPHP3, KRABD4, CERKL, L3MBTL3, KIF1B,
MAPDA, LMNA, NAA60, NPC1L1, IRX4, ADRM1, SNORD1C, SHC1, SDSL, FERMT1, MIR4474, LRRC37A3, PSMF1, ACP1, LCMT1, ASB13, LINC00159, CSK, FBXO10, KCNAB1-AS1, LOC401463, GADD45B, CYP2E1, LINC00896, CELF4,
DLG1, EFNA2, CDKL1, MIR3186, BTBD7, LOC100129034, FOXL2, DIAPH2, DAO, LBP, NCS1, PDIA5, CGN, COL6A5, BOK, LARGE-AS1, FABP2, ERMP1, ALDH3B1, KLF7, KIF13B, SLCO4A1, RPL23P8, RBM10, MIR4514,
KCNJ2, OR52Z1, ISG20, BMP1, IL36G, MYH7B, FBXO36, SETX, RPS6KA1, ARPP21, SLC16A8, NKAIN1, NGEF, LOC100130899, LY6G6D, EMILIN3, CAAP1, BPIFB1, PRICKLE2-AS3, PRDM13, SEMA3B, ALAS1, SLC22A2, FAHD1, MIR125B1,
CD8A, SLC27A5, RAD54L2, NCK1, PINLYP, NUP93, KREMEN2, DDX19A, OR10J5, CYBB, DPY19L1P1, SLC14A1, RNF151, SLC28A2, FBXO43, SPATA31G1, ANAPC7, ABCF2, PLEKHA6, RNF31, JAK3, NPSR1, MKS1, GJA9, BICD2,
FGFR3, AGTR2, ATE1, PPP2R5B, SNORD36B, CCNF, OR2V2, ANKRD28, KCNK16, BPIFB4, PPFIA1, BLCAP, KCNAB1, POMT2, FSD2, ANKS1A, DVL3, KIAA0586, SNORD37, GSE1, FBP1, MIR665, PP2D1, E2F8, MIR9-2HG,
EXTL1, GNLY, MIR5581, DRG1, ARMH3, SH3BGRL, MRPL58, FTCDNL1, PIGU, CHST14, MTHFD1L, GAD1, NPNT, PRLH, FBLN7, CHRNG, RPL15, NOL9, CPNE9, DZIP1L, OXGR1, BBX, BRD9, NKIRAS1, MIR943,
DGAT1, NSMCE4A, GNPDA1, FBXO44, GRM6, RAB11FIP5, MIR448, DNAJC8, LOC100505835, PGA4, PTPRG, PDE1C, CAVIN3, PLK3, ENPEP, GPR78, COTL1, CAV2, MIR548AD, HUS1B, OBP2A, GPR83, SLC25A3, SERPING1, MIR3679,
FOXL1, LINC00398, NDUFA9, MUTYH, CAPNS1, CIAO3, RRP8, AP3M2, ENPP3, BCL2L2, CPXM1, PCBP2, MAP3K10, SLED1, FLJ46066, CYFIP1, PGF, SNORA67, MIR3975, MYOZ2, RTN3, COMMD4, PNPLA6, FANK1, GRAP,
GADD45G, DYNC1LI2, HSPB9, PRKCZ, RACK1, ALG10B, ACTN2, LINC02913, MIR623, SLC10A4, NKX1-2, SIRT1, LCE1E, APH1A, SLC25A44, RHBDF1, MRPL28, RHOBTB1, MIR375, MIR4707, B3GALNT1, CENPK, RTP3, MARVELD1, ID4,
PMS1, RNF183, MPST, RBM34, DAP, PRKRIP1, FBRS, LHX8, MIR378E, RNF208, IL38, ARHGEF40, ACOXL, SLC39A8, QSER1, PRPF8, SCD5, AKAP10, SH2D4B, BCAP31, SLC6A8, SLC25A20, SARS2, AHNAK, AKIRIN1,
ENGASE, NUBPL, MTMR9LP, CCRL2, PON2, NUCKS1, DPYD, BANF2, FGF21, SNORD104, APC, ITPKB, DNASE2B, EPHB3, DMWD, MIA2, PNRC1, SBF2-AS1, RPS6KA2, GAP43, TOGARAM2, HMMR, MIR1537, BPGM, SLC18A2,
PTPN1, CRYGS, MYO1C, MIR548AN, IGSF9, RAB5IF, CPSF6, LBX2-AS1, SNORA51, MIR4521, LOC145837, LOC143666, LY75, PRORP, GCGR, CCKBR, EPS8L1, CNNM2, SASH1, MICOS10-NBL1, F5, RUMY1, CEP68, PTPRO, FITM1,
JAZF1, ANGPTL4, LOC100128176, MAG, LINC03033, PRKD2, SLC12A7, ECD, LOC100506497, MTCH2, MFSD2A, MARCKSL1, SAXO4, CPA2, PPIP5K1, OTUD4, RASA1, COXFA4L2, ENDOU, LRRCC1, GPR176, ADM, MIR4282, A4GALT, ADRA1A,
NRSN1, SNAP25, FGF12, C1QB, GABRR3, MORN1, ATAT1, CUEDC1, SLC41A2, RBM24, ALYREF, MRFAP1L1, HS1BP3, DNM1P35, KIF5C, AFMID, BCAM, BET1, COL1A2, MME, KRT6C, RAD51AP1, SNPH, MIR190B, ADAM11,
SLAMF8, PCDH11X, SH3BGRL3, PPP1R1B, OCEL1, FIRRM, NAPG, METRN, PAN3, SLC35F1, LCK, NINL, C11orf42, MIR4743, MIR1179, FKBP10, ERC1, AASDHPPT, CHTF18, PTCHD1, CENPM, CCDC70, GJC2, LPGAT1, CORO1B,
FLJ16779, MAST3, LYPD4, ADRA1D, CPXM2, PPCS, OR52A1, LOC100630918, CTU2, MIR4639, MAPK8IP1, RNF114, FGF6, MIR181B2, PRSS53, EPAS1, EBPL, PRODH, NOP14, ELF5, GRIK5, MRPS22, LOC100506834, NHEG1, RARB,
OR1A1, GLIPR1, AARS2, MAF, SH3PXD2B, ODAPH, KLF12, OR6C65, LDLRAD3, CD38, CYP21A2, KCNN3, CBR3-AS1, NPTN, LRRC1, ARHGEF2, RMND1, LAMB3, CCDC83, SLC2A13, PROCR, BRD8, PCDHGB7, SLC37A1, COPB2,
SLC9A8, S100A5, ANAPC4, ASPRV1, CMC1, SLC16A10, MIR5685, GNB1, CYSTM1, PGCKA1, MPIG6B, MIR877, CISD3, DEFB106A, CACNA1G-AS1, MAP2, GPBP1, CHSY1, GSTO2, CNTLN, MRGPRF, MIR9-1HG, EMC1, DYDC2, MTR,
AHCY, GBA1LP, EI24, PML, SNORD36A, SLC9A9, DNAH2, MIR4776-1, PBX2, LCE1C, NCOA6, DGKG, MAGEA4, SLC26A4, APPBP2, LINGO1, CD14, CHURC1-FNTB, CD5, DKK1, SERPINA1, ARFGEF1, ELOVL1, FMO2, DPPA5,
FUBP1, S100A16, CDC14A, POM121C, MIR548AP, SBNO1, GDPD3, IL17RB, TERB1, NHLH1, C22orf39, CCT5, MAPKBP1, LINC00609, CFAP52, EHD3, NUDT16L1, CACHD1, SCGB1A1, BSND, CCDC81, LYVE1, SLC36A3, CEP192, MIR4294,
CHRNB4, AMHR2, PRDX5, C20orf202, HDAC11, MIR197, DDX11L11, PLSCR3, ACSL4, LVRN, FAM91A1, MIR4508, EXOSC5, MORC2, MIR892B, FOXN4, RCCD1, CD28, DCAKD, ZC3H11D, CRHBP, OLFML3, SLC25A10, FAM170A, ODF4,
GTF3C2, ARR3, ATP5PD, NOC4L, COL14A1, PAAF1, HOXB7, ENTREP2, DBF4, SLITRK2, NGF, MIR4800, ARPIN-AP3S2, P2RX2, CDKN2AIP, NSUN5, GPAM, JARID2, ANO5, CLEC1B, OSCP1, INSYN1, SNORD113-6, MRPS9, SHB,
SLC29A3, NPC1, NAT1, RIN3, NOL12, LRRC34, MBD1, MIR937, OR6B3, PTGS1, MDM2, BIVM, OR2T6, HOXD4, CD27, MIR4531, PIERCE1, FBXO34, SNORD65, LOC284933, CPSF2, ABCB9, ATP9A, DYSF, GRAMD1B,
ISCU, LINC00523, LRRC41, SCN5A, SEPTIN8, CBY3, ARID1A, AKNA, CCDC69, GPRC5A, ACAT2, HPCA, IST1, KLHDC2, BIRC6, SFRP2, MSH6, DSC2, PDGFRA, NXF2, MGC39545, MAP1A, PPP2R2B, POPDC1, DHRS1,
ALDH1A1, FAM120A2P, EHD1, POLR3B, C5AR2, ACSL5, PCED1A, ARMC5, MICOS10, SLC38A2, ARHGEF3, NIPAL3, COPS8, ARMC2, MOG, PNMT, EYA3, MIG7, PCNX4, EPS15L1, GRIK1-AS1, RARG, CLDN15, PRKN, CCDC51,
CDHR2, EFNB3, MIR5693, SNORD54, PMPCB, HPN, PHF13, MIR3152, REPS2, FAT4, LURAP1L, RPL6, LALBA, BCL7B, MYL7, GPR85, RNF141, CLEC14A, AA06, LINC00898, ACCSL, SLMAP, METTL15, PITPNB, MIR1281,
ADGRB1, MYL1, MRNIP, HEXB, PODXL, BCKDHA, MIR4516, MAD2L1, DAPP1, LYNX1, SLC38A6, RTL5, CD1C, P2RY6, DLX1, OR4F15, PDLIM5, ABT1, PTPRB, CHL1, PKN3, CFAP70, RMND5B, FNDC3B, INHA,
RTL6, HAL, JHY, DLGAP1-AS1, DCLRE1C, AP1G1, LOC642236, NLGN1, RBMS3, OTUD6B, ITIH3, CCDC25, RAB35, ADAM22, SACK1H, RWDD2A, MFSD11, EDC4, SLAMF7, LINC02907, MIR4723, LINC00938, MIR662, PAK4, POU3F1,
SLC22A14, SLC24A3, AGTRAP, MIR296, CHM, MCC, CD200, CD7, SMUG1, LRIT3, SLC16A5, OSGEP, DNMT1, HPD, PAXIP1, FOXP3, POLR3GL, FANK1-AS1, RMC1, ALDH9A1, MFSD6, MIR10A, EPB41, DNAJC9-AS1, HYLS1,
CNTN4-AS2, SF3B4, GLP2R, DAPL1, SNORA14B, FXYD6, IMPG2, ABTB3, LDLRAD4-AS1, GALC, SLC13A2, NTF3, SEC24D, LOC401557, LUC7L2, MBD5, PIK3C2G, NEURL1B, HSD17B10, LMCD1-AS1, ADAMTS2, PPP1R13L, MIR569, ATXN1L, GGT7,
MIR199A1, CYTH2, SHMT2, PLP1, H3C13, EPB41L4A, ALKAL2, LOC729911, CYP26A1, MIR452, MIR4640, CFAP157, LOC100130705, KRTAP10-7, MIR1206, ACTR10, SNORA11, BICRAL, RBP5, HSFX2, MYOZ3, RARRES1, DENND2A, FBN2, EDN3,
MIR4693, HLA-C, GPR119, PPAN-P2RY11, MIR4254, GABARAP, CREM, NHSL1, LOC100499194, RND2, PRXL2B, GKN1, ADGRD1, CYB5R2, MT1X, GPR6, IFT38, MS4A7, RNF181, EHBP1, PLK1, ACHE, SH3RF3-AS1, LSM14A, H2BC26,
CARD19, CDK5RAP3, RBPJ, KGD4, AJAP1, AKT1S1, SNORD56B, CCDC150, OR8B3, SHC2, H6PD, MITF, MIR548H3, LINC00410, MIR146A, MIR4722, CHAT, BAHD1, FAM169BP, LINC02393, PTDSS2, PTPRA, CTNNAL1, CYP2C18, ABCG5,
CEBPD, KHDRBS2, ACIN1, PFKFB3, LPP-AS2, RNF157, SMARCA2, CRKL, RPL22, HCN2, REN, COX8A, CAMK2N2, LOC113230, DDI2, CD37, FMR1-AS1, ALDH18A1, ATF7IP2, MARF1, MAP2K7, LOC729506, LOC100507547, CHST4, SERPINA6,
PDHB, NUDT5, CIMIP5, CNTNAP4, OR13F1, SGMS2, ATP12A, SACK1A, KIRREL3, CXCL1, RAB1B, OST4, PTPRK, SCARNA21, FBF1, PTPRF, LINC00518, AJM1, RNF222, KDM2A, ADGRA1, DPT, COL4A1, BSCL2, LIPT1,
S100A3, DHDDS, DNAJC25-GNG10, ANKHD1, HRH2, ENY2, BCYRN1, CMPK2, DNAJC4, CYP4F12, NLRP1, SNORA52, ANKRD35, KCNK15, PART1, PATL1, PLA2R1, GUCY1B1, CRYZL1, SMARCA5, PEPD, FCGR1CP, JUP, LOC146513, SLC12A5,
KHDC4, RPS6KB1, AGPS, LMF2, CCDC66, GCN1, PBX3, GRHL2, CLCN5, FRZB, ATP2C2, AQP6, ELMO3, HRK, ATP8B4, HOXB6, SENP2, ENTREP3, CASP9, CFLAR, NAA35, BCAS1, ABL1, LINC00880, ATG9A,
PPP4R1L, GSTM2, RNU4ATAC, LINC00658, DUT, LMF1, SNORD5, OVOL3, LINC00635, NKX2-2, LY9, SLC25A30, IFNAR2, DTX3, PI16, ANKMY1, DIPK2A, LOC389247, IGSF3, IFT74, CD5L, CNTNAP5, CSF2RB, LOC400548, SEC11A,
GMNN, APLP2, CD207, PHLDA2, EIF4G1, RBM4B, PRPF40A, NCSTN, PCBP1-AS1, HAVCR1, LOC100506100, SCML2, PSMD14, LPO, HIRIP3, LRP4, MIR196A1, SCO2, KRTAP5-6, C4orf36, ATG13, PSENEN, ISG15, FAM47E-STBD1, CAPZA2,
RIPOR1, CNTN3, CAMK2N1, BEX2, PTPN2, MNX1, MED19, LRMDA, KCNS3, MIR301A, DACH2, NKAIN3, MAMDC2, FMO1, H1-8, SLC2A11, LOC100507156, MOCOS, ECE2, GSTO1, LMO2, OR4C6, BBS12, CFL2, POLD1,
CASP2, MIR137, AMER3, MIR554, C1QL2, SCN8A, BTF3, C3orf70, SNX21, HCFC1, CCL22, PDE7A, ALOX5, IKZF3, INMT, NXPH4, PARD6G-AS1, PDE6D, AQP3, DNAJC11, SDCBP2-AS1, PAQR8, LYPD6B, COG7, CIBAR1-DT,
SNX12, LOC285847, FDFT1, RFXAP, PPIE, CALU, HLA-A, RTKN, RAB26, MIR135A2, MIR3130-1, MIR1-2, ACADSB, OLFML1, CLCA3P, SIN3B, MELTF, CSF2, MYH9, MIR3678, GRHL3, FBXL2, LOC401134, FASTK, DGKK,
PKHD1, F2R, SNCA, FRY, KLHL21, RNF157-AS1, MIR5092, RAB27B, POPDC1-AS1, DPEP3, PABIR3, MRPL47, EFHD1, CCDC78, LRRN4, SNORD27, PYCARD, CIMAP2, SNX17, PKD2, ABHD12, FRYL, SMAD5, DUSP8, LHFPL5,
FUS, MIR1245B, GABPB1, NHSL1-AS1, COPS5, DYNC2LI1, FMO5, ARHGAP25, DCAF4L1, PBXIP1, MIR4666A, ATP6V0A2, SNORD109B, PHB2, MAGI2, ARHGEF18, MOGAT3, APOC3, PAGE4, OR51G1, PRSS23, KCNK7, FEM1B, DIRC3, MSANTD3,
RACGAP1, NODAL, EMILIN1, FBXL6, HECTD4, PPM1F, CAMKK1, NPM2, SLC45A2, C4orf51, MIR4522, HS3ST1, C4A, CDK15, SNORD96B, CDA, NOTUM, DNMT3A, SHANK2, MEPE, MMP23B, GNB2, KCNJ5, NTMT2, AADACL4,
OTOL1, MIR2682, PTPDC1, CASS4, PASK, PLXNA3, FRMPD4, GRAMD2A, MFRP, SMTNL2, MASTL, SCT, ATP6V0C, CCR5, MIR4518, SNX11, DEFB136, PBRM1, CYMP, ACER2, KRT38, CERS2, PPP2R3A, MUC1, AGMAT,
DLL3, ABI3BP, RCVRN, MARK1, SLC29A4, RTF1, RNF135, AP3B2, FAM168A, SLC16A12, LAS1L, HTR3B, SNORD20, FERMT3, SCARB1, SAMD7, HHLA2, DTNBP1, SLC9A3, HOXB-AS3, HMX3, MIR103A2, EXD3, ATP11A, PRKAG2-AS1,
KARS1, PTK6, C10orf95, DIAPH1, CACNA2D2, AIP, PSPH, RSL1D1, ADGRA3, LINC00642, FLJ44511, CNTFR, PDHA2, BNIP2, SCUBE1, LOC646862, MIR107, SNORD89, MEG8, CARTPT, KIF6, LINC00629, MIR1286, GLRA4, SLIT2,
ATP4A, MORN4, GPX2, GPLD1, PYHIN1, LINC00208, ATXN1, INHBA-AS1, COX8C, PCDH9-AS3, CCR3, BAZ2B, IDH2, B3GNT9, KRTAP10-3, PPFIBP2, ATM, IPO5, MATN2, PRR14, HLA-DOB, KNCN, ALPI, MARK2P9, MARCHF6,
LCE3E, SLC35A2, ANKRD33B, PRR15, NEU2, CER1, KCNMB1, PCGF2, LOC220729, KCNH4, FENDRR, SLC38A1, HLA-DPB2, E2F4, SLC7A8, RPL30, DHRS4, LOC100506085, MIF, FKBP2, LOC729683, LSP1, MIR4669, TENT5C, SNX10,
DOK6, SCG2, POLR3G, MIR4462, DPH5, GUK1, ACAD11, RAB34, GABRG3, GARIN3, NDUFAB1, MIR4309, FAM163A, GPR21, SEMA3F, SFRP5, ORM2, KY, ASPA, ALAS2, BTAF1, RHCG, ANKRD37, CXCL6, LINC00841,
CDYL2, CSDE1, ANKFN1, PRLHR, ELFN1, SLC30A4, BHLHA9, ENOPH1, MIR4762, FLJ31104, FUZ, OSR2, GLT8D2, KLHDC9, MIR22, SNORD88C, CD4, C7, CPEB3, FAM89A, PCSK2, SNRNP200, OR8B2, PTGDS, PCNX1,
PROKR1, SLC30A2, ARGLU1, LY86-AS1, RIPPLY2, SEC61G, MIR128-2, PCSK7, BATF3, GARIN6, CCDC198, HOXC8, MIR589, SH3RF2, ARHGAP6, MFHAS1, SLC45A1, ASNS, DNAI2, RNF112, ITPRIPL2, SNORD113-9, WHRN, CPSF4L, LANCL3,
CCL7, SF1, LOC285000, GREM2, NT5C1B, LINC00339, MYO7B, SLC5A7, HTR5A, EMX1, OSBPL7, PLA2G15, DDX59, ESR1, MIR651, LY6H, MIR5691, FAM186B, SLC10A3, MYBPC2, MBD4, FOXK2, CDHR4, AMBP, COMMD1,
CPE, CD68, NUDT13, LRRC61, PPM1G, LOC100289673, AQP2, MIR1208, FAM3C, GPR3, PAQR7, PECR, APOA2, NBR1, LNX1-AS2, CCDC86, SIRPD, PI3, GABARAPL1, GGTA1P, MYH15, NPL, SLC38A3, DDX43, FLJ44313,
REM1, APPL1, PREB, BARHL2, MAU2, ESRRA, OGT, MMP19, PLA2G4E, CACNB2, PRSS3P2, PIK3R1, SNRPG, DSG1, MIR4749, RAB41, ETAA1, C6orf47, FSHR, MAP2K3, GCHFR, KHDC3L, SMCO4, FGF22, BRPF1,
CWH43, CCL16, MIR617, PDK1, PSMD7, OBSCN, ARIH2, KIF2C, AKAP11, KCNH1, RREB1, FCSK, C16orf95, ARHGEF28, KLHL27, KCNQ1DN, NLGN4X, PAGR1, MYL3, MRPS18B, SLC48A1, KCNJ8, CASP7, LINC00424, MMP7,
MYO5A, DOHH, DEFB132, RLBP1, DOCK1, CFL1, PDP2, ALK, PLXNB2, MUC3A, MIR1322, FAF1, IRF1, CARD14, MUC4, MYF5, FOXR2, DMRTC1, DUSP18, ATP6V1B2, LINC00310, AP1G2, MIR4664, MTAP, RNPEPL1,
HOXA7, RNASE2, ACTRT1, MAN1A2, EHBP1L1, MIR210HG, FHOD1, OR6C74, FAM227B, ARHGEF26, FOS, DEGS2, NKX3-2, BMP4, DLX3, BTBD8, FHDC1, FXYD3, GARIN5A, FNDC10, KCNQ2, ATAD5, CDKN2B-AS1, DPP3, PNP,
ASGR1, DRC4, CNNM4, JMJD1C, MLKL, LINC02880, ALOX5AP, LINC00379, SCGB3A1, RRAGA, PLCG2, LTBP4, PIGO, SMPD1, MPHOSPH10, BLM, RC3H2, OR4X2, ITGB1BP1, PLCE1-AS1, HERC5, GFAP, MCCD1, ATP2B4, H2BC7,
P3H4, GLMP, ATG2A, CYP2D6, AKR1D1, RASGEF1C, OR6W1P, DEFB119, PRR5-ARHGAP8, GABRR2, APOM, HCFC1R1, TEKTIP1, DDX5, PDCD10, BRD3, NRP2, REG1B, POLR2J, SCAI, OTUB1, PITPNM1, CARMIL2, LAMA5, PRDM10,
ADCY5, BMP7, LINC01148, LATS1, NETO1, LCE1A, CDC73, MFSD6L, LOC644961, RANBP10, LINC00160, COMMD10, SMIM45, CWC25, AKR7A2, PHOSPHO1, GNPTAB, KRT16P3, SERPINB9, CEP15, DNAAF9, SLC66A1, HYAL3, EPB41L3, CLN5,
DRD1, KCNS2, CCL4, FAM124A, LOC613038, PABPC5, FAM117B, RBSN, NAA15, MIR3646, KIF1A, LSG1, FUT6, OMP, GUSBP1, SNORD74, HMGCS2, SLC25A51, WASHC2A, SNTA1, MOV10L1, SCYL2, HS6ST2, MEGF10, NCLN,
HINFP, AGPAT1, DCSTAMP, ADGRL3, SNORD70, C1orf174, HRAS, OSBPL5, FOXO3, SNRPD2, BASP1, RP1, MIR4473, MIR324, RBM11, CCL20, FAM170B-AS1, PRSS37, FIBP, FAM171A2, PHF1, OR1N2, TEX44, FAM149B1, ICOS,
LOXL2, CYTH3, LINC02898, RAPGEF5, PRSS36, CTSZ, NSUN5P2, RNF216, LINC00707, NELL1, FSCN1, GON4L, MIR4676, SLC27A6, EPOP, POLM, DUSP7, POLA2, DEFB1, SAMD1, SLF1, RPL9, DOC2GP, CFAP54, RIC8B,
CXorf58, MARK2, IL6, C3orf52, MIR548T, BPI, PER2, MED16, FNBP4, SIX6, MIR4648, ACAT1, FYB2, RIN1, HMGCR, NAAA, OR3A1, KLHL30, ALDH2, CHMP2A, AUP1, NRBP1, MRTFA, ANTXR2, SGIP1,
LOC645434, FBXL19, CDH23, NOS2, PGS1, METTL9, FECH, ANO1, ETV3, RPL35A, INPP5K, GPR55, SCN10A, CIMIP2B, DOK7, FBLIM1, MIR4417, C9orf78, CLEC18A, RPA2, PRRX2, ATXN7, MIR100HG, P2RX7, BMP2K,
LINC00668, ALDH1A2, PKD1L2, LINC01551, MIR26A1, CCDC141, ABCA4, GYS1, LRRC3-DT, HES4, GPRASP3, RPS15, GRK6, RIMS1, CDKN2D, SNORD69, SLC22A5, KDM3B, GOLM1, HAGHL, OSBPL10, EXOSC10, GUCY1A2, EIF4E1B, LINC00908,
FAM89B, MED12L, KHSRP, SH3TC1, LINC01559, DSCAM, NADSYN1, SNORD60, SFXN3, NR1H3, MIR181A2HG, CASP1, AVP, ITGB3, TMEM250, ERCC1, SLMO2-ATP5E, PLEKHG3, DDX24, MXD1, LOC401320, KRTAP4-9, RAB8A, LOC100652824, CAMK2A,
PMCH, ENPP2, PPTC7, IGF1R, MED23, RNF214, HS6ST2-AS1, MIR4701, CPAMD8, ARHGAP27, PSORS1C2, ACTC1, DPY19L4, ATAD3B, CPA1, MIR30D, ANKRD46, ADGRB2, RAG1, KLHL8, HAUS4, NR3C1, LINC00051, MIGA1, GBP6,
CST6, CDH6, HIRA, BEST3, C11orf87, NICN1, EPHA2, SNORD66, DNAAF19, PHOSPHO2-KLHL23, UTP25, LGI1, FGD5, PRRT4, NCAM2, LOC285627, KDELR1, GPS2, GCSAML, ARID2, CD83, PYROXD2, POLE, ABLIM2, SDHAF2,
OR1D2, SLC2A5, PHGDH, FCRLA, ANKS1B, ABCD3, GPATCH3, PSAP, OR56A5, POU2F3, RPS6KC1, CEP164, MGA, CXXC5, GAS2, ADRA2B, SAMHD1, KCTD7, NFIX, NDUFB9, HSPB2-C11orf52, PRSS57, BRAT1, SAG, FBXL13,
MARCHF5, LRRC32, BCORP1, MIR3150B, DEFB112, CNN2, PCDHB1, PHGR1, ANGPTL1, ARNT2, OR2T4, OR9A2, GDI2, F10, AEBP1, BANCR, PTGER2, CKB, SNN, HAND1, MPV17L, FGF16, FSAF1, CYLC2, CIMIP2C,
CMTM1, MT1HL1, MRPL3, SHROOM2, MIR381, OR52E4, ANKRD65, PMEL, PDLIM7, SI, ADAM5, MGME1, LINC00870, GEN1, MYOCD, MIR4698, PAK6-AS1, GPR35, CCL17, SLC52A2, IQCN, MIR593, LINC02911, HOXA-AS3, MARCHF3,
COL17A1, IL27RA, MIR574, LCNL1, AARS1, EGFR, RASL12, PRKCA, RERGL, KCNT1, FBXO28, MAP3K4, ACMSD, SERTAD4BP, FAM234B, CRTAM, RPL5, LOC100129046, COIL, PDXP, SCPEP1, HARS1, GPR84, PITX1, IL1RN,
CHMP1A, DNAJB12, CDK20, MAP4, MIR210, MIR3943, KRT36, RUSF1, FAM110C, DYRK4, PIBF1, IL10RB, PPP1R9A, LOC100507346, MIR331, MIR572, AMOTL2, ASB3, PPM1E, PMFBP1, DCUN1D2, PJA1, ANKK1, DLGAP1-AS3, MIR4795,
B3GNT5, GALNT2, RALGDS, COL20A1, BRI3, GFRA3, PTPA, SHMT1, ARL10, RNASEH2A, GIGYF1, KRT83, POLD2, PLCD4, AVIL, CD63, CNGA3, ENTPD5, SERPINB2, FAM20B, DTHD1, R3HDM1, CACNB3, CFAP92, PARP4,
MED6, APOL4, IL13RA2, MIR4652, CACFD1, RRM2, MRPL27, ACADM, LCT, BBOX1, C10orf105, NCDN, VMA22, RNF5, C1orf167, PPM1H, ABCC6, PALMD, LINGO2, ISYNA1, C1QTNF9, CSRNP3, ERBB4, SEBOX, LOC285484,
NRG2, METRNL, PRSS38, LOC100129620, KRTAP1-5, ARHGEF11, MMP14, C12orf56, SLC44A5, FLT4, FMN2, NKX2-8, PYY, PLLP, ARID4B, SGPL1, LOC100506499, ITFG1, ANKRD13C, PDPR, PSEN1, CCDC102B, SMIM19, LGALS3, SEC16B,
RNF6, PHF19, FAM221A, SLC5A6, NKD2, FAM107A, IRF4, SEMA4A, MIR4796, N4BP2L2, EPOR, MIR155HG, HOXD10, FBL, AIFM2, PLXND1, PRSS55, ABCC6P2, HMGN2, SLC5A9, PRSS48, RAB3IL1, CATSPER4, MIR377, CCDC124,
SNHG28, PRRG2, GRIA3, DELE1, POU4F3, MECOM, CD69, SAMD12, ARMH1, JRKL, CYTH4, OR56A4, MYH10, AOPEP, LINC00163, NXF4, PHLDB1, EOLA2, SMIM15, AJUBA, MYRIP, OR6M1, CALML5, BCAR3, GPR141,
HEATR5A, CFAP263, ELAPOR2, HSPE1, AFAP1L2, ARAP1, SLC38A10, CCDC15, RAB18, OAS2, MCM5, ARHGAP33, LOC148709, FYTTD1, CD300LF, RNASE9, RNF166, ARHGAP17, BICRA, SELENON, CYP2J2, NSMCE2, ATP5F1B, IFNL4, FAM25A,
PCDHB8, AHSA1, RBM27, SLFN14, LOC100294145, OR2B11, HLA-DQB1, DOT1L, DENND4A, MROH7, SNX29, ACP3, MIR148A, LRRC36, MAK, CHMP4C, KLHL23, SH2D6, MIR4279, SCN11A, ERN2, KRTAP19-7, LOC642846, LIPC, PURA,
MLANA, GALNT15, KDM6B, ABHD4, MYH7, ADCY9, MTNAP1, SEL1L, RETREG2, PCARE, NOX4, FN1, SCFD2, HSD17B12, NPY5R, ARL2BP, GUCY1B2, DNASE1, DEPDC5, ADGRG3, BACH2, PNLDC1, SBDSP1, REXO4, HOTAIRM1,
MIR4694, CDADC1, NPS, NCOA2, NKAIN4, GRM1, GABRA2, BPTF, LOC101054525, FAM135A, PRKCE, CDKN2C, MIR4444-1, C1orf105, SIGLEC6, KNSTRN, LPP, SHISAL2A, AMZ2P1, PEX7, F2RL3, HSD11B2, LYPD2, KRTAP10-5, PPP1R1A,
ACSBG1, DNAH17, ACADVL, NKPD1, CCDC6, PSME3, LCAT, ANTXR1, CYFIP2, RNASE11, SERPINC1, AMDHD1, RTP4, MLN, PPP6R2, PLA2G3, RUNX1-IT1, PPP1R37, ABCG2, NPTXR, PPP1R14C, TAFA3, DNAJB14, CA9, GPX7,
MIR4316, CMYA5, ADAMTS10, RPS6KA4, DCAF4, DDHD1, IFRD1, SLC39A14, B3GALT2, ATPAF1, CLIC6, MYO19, GAL3ST4, ARHGEF39, EPS8L3, CDK5, ANG, MYO3A, DGCR6, PAXX, IL36A, ARHGEF16, HCCAT5, MIR33A, CBLN4,
KISS1R, PPP1R14A, PF4V1, NOCT, RNF128, EFNB2, MIR455, MAF1, MIR3142, SEC11C, SLC66A3, CCNJL, PLAC9, NKX2-3, C2orf66, GABRB2, FAM217A, LOC100128531, PAK3, ACTR5, LDLR, NCBP3, CLIC1, HOXA11, PRDM4,
SLC35G1, APLP1, HDAC5, NECTIN2, DLG4, LINC00575, CDH24, CPT1C, KCTD15, LHX4, DTX1, EIF4H, PGLYRP3, DCK, MIR142, CCDC26, ARID3B, ECRG4, ARL6IP4, MIR548AI, GFER, MAGI1, S100A2, PITX2, SFTPB,
IER5, ACTMAP, LRRC37A, SLX1B-SULT1A4, CCDC30, HEPH, NUDT16L2P, MNAT1, PCDH10, C7orf25, SHBG, GRPEL1, OR13J1, COPG2, POGLUT1, CHIC1, FABP6, CDON, PTGIR, KCNAB1-AS2, SPMIP6, FUCA2, KRT72, HSP90B1, POLG2,
DDX60, LOC253573, MYADML2, RHPN1-AS1, DNMT3B, LITAF, FGR, C9orf50, CEACAM3, OAZ2, BMP8A, MIR2276, CIDECP1, EFNA5, OR5H2, CTNNB1, RETREG3, IFIH1, PANK4, IQCK, RABEP2, PIKFYVE, CKMT1B, HPF1, MIR4436B1,
MYBPC3, RELN, CNOT11, MT1B, MCRS1, HUNK, SLCO1A2, MYH13, SLC10A7, DEF8, MIR3129, CATSPER3, MIR4673, RPL24, MIR4790, KLF17, MIR23B, NBAS, C10orf120, AHI1, LOC340107, PARP2, CC2D1A, CNMD, CLEC4G,
GSTT1, AQP10, HMX1, FLVCR2, HIF1A, MCFD2, KHDC1, GLB1L, PRKD3, ABCA3, PTCD3, GGH, GINM1, SAC3D1, LY86, CLEC12A, SEMA6D, MIR1289-2, ACAN, ERCC3, HORMAD2, SLC39A3, ERCC8, DIAPH3-AS1, CDHR5,
MIR3660, CCDC167, CDH12, OSGEPL1-AS1, MRPL16, C12orf42, SCARNA23, CCDC24, CCDC136, PPEF1, CSTF3, AOC3, NAP1L4, ENTPD6, SIGLEC16, PYGB, GADD45A, CLEC18C, GBA1, NHSL3, ACD, AAR2, SPACA9, DCHS2, ERRFI1,
MITD1, SEC62, SDK1, CFAP20DC, SNORA71D, PPP1R3G, NRAD1, KERA, HAP1, LOC100507091, PLEKHD1, NTRK3-AS1, PSMA7, NME1, SNORD103C, HRCT1, PROCA1, DNAH12, EIF3J-DT, SMAD4, ANKRD10, ITGB3BP, MAL, PIK3R2, BNC2,
GRIN2A, PRKG1, MLYCD, NHLRC3, GPAT2, RAB5B, RNF133, COPRS, PSRC1, PRRX1, MIR592, MFGE8, ABHD1, MIR4646, MIR548Z, POLR2J3, CLU, MCUB, PSMD2, PLA2G4F, PRC1, SLC35A3, CD40, FAXC, GTF2IRD1,
MIR548M, CRTC1, LRRC8A, GRK1, PLD1, KRT27, PNLIPRP1, PARD6A, MIR4715, ITGB2, INO80, SLC35B4, CARD17P, CYLD, RPS27, ANKRD27, LOC100506422, DUSP11, NUPR1, DMGDH, LOC100128164, INTS1, CPN1, EXOG, HFM1,
CXCR2, KIAA0040, MALAT1, FBXO40, EXT2, CCDC71, LILRA5, SCUBE3, NOL4, CCBE1, SIRPA, MIR505, TENT5A, SH3GL1, NDUFV3, GYPA, NOP53, SNORA31, CTDNEP1, CARNS1, AMDHD2, LINC00942, SLC50A1, CLUL1, GLP1R,
PTPN4, HNRNPUL2-BSCL2, NCEH1, OTX2-AS1, RPRD1B, OR6K2, LOC200772, GNG10, ANPEP, RUFY4, LHFPL3, DRGX, ARL13B, C1GALT1C1, CX3CR1, ASPH, DVL1, MLX, SENP7, EFHD2, PPARGC1B, RAMP2, AFF4, HNF1B, CD226,
ADAM23, MROH1, NEU4, NRG3, KLK3, OR2J2, MIR3619, RNU5E-1, LINC02873, ALCAM, FBXO9, BRD3OS, MIR154, SH3PXD2A, CHST12, GRM4, ITPK1, CLXN, LRBA, MIR557, LOC728554, NR0B2, LGR6, DCUN1D4, CTRC,
CD74, SIGIRR, ASTN1, PYGL, NRTN, SAT1, ETF1, OR5E1P, HMHB1, CLN3, CSN1S1, CSRNP2, PFAS, SAAL1, MANBA, KIAA1755, PXN-AS1, SLC2A7, TMT1A, LSM10, BCAT2, MIR4713, LOC100506801, CYB561D1, BAG2,
HEXD, SLC6A13, PRSS45P, HECW1, MIR885, RPIA, PHYH, NMD3, ADORA1, DSCR10, CCK, MIR4705, RHOT1, SHISA3, REEP3, FBXL9P, SGO2, MIR4515, CATSPER2P1, CA11, HLA-DMB, NFKBIL1, PACS1, MIR5692C2, GPD2,
ALOX12P2, ITGA6, SLF2, NHP2, GSX1, LINC00881, PRRT3, MIR4290, RGP1, JAK2, NOTCH2, KCP, CCDC77, CCDC90B, EMC8, RPS4X, AIF1L, DNAJC15, KLRG2, PSMD12, GRN, KCTD10, CNTRL, RRP1B, APOA5,
SCG3, CTDSP2, MIR1193, PSD2, BEND7, SHPK, GNG8, C10orf62, COL6A3, SLC38A11, PPT1, CHI3L2, CYB561D2, OLFM1, PI4KA, IL27, MIR3125, APIP, KRTAP13-3, MSL1, ISCA1, ACSL1, DNAJC18, PNOC, RBM8A

Gene set: Neuro D
